# neuromedin B receptor binding

Organism: Mus musculus
Source: Gene Ontology annotations
Aspect: molecular function
Evidence codes: IBA biological aspect of ancestor; ISO sequence orthology

Binding to a neuromedin B receptor.

Genes annotated directly (1):
- Nmb (neuromedin B): enables, IBA; ISO

Identifier: GO:0031710
Parent terms: is a bombesin receptor binding
